Transcription factor: PEG3 (paternally expressed 3)
Species: Homo sapiens
Database: ChEA3 tissue library, brain
Content: genes co-expressed with the factor in samples of this tissue

Co-expressed genes (300):
GABRA4, LRRC7, RYR2, ARHGAP20, DGKI, GAD2, ATP2B1, AKAP11, CACNA1E, GRIA2, ATP8A1, ST8SIA3, DGKB, CACNB4, SCN2A, GUCY1A2, KCNA4, GRM5, SLC8A1, NALCN, LONRF2, FRRS1L, AKAP5, KCNAB1, MAP3K5,
ACVR1C, PSD3, REPS2, SYNE1, ARPP21, SGIP1, PPP3CA, RIMS1, MCTP1, SLC4A10, FRMPD4, GABRA2, DLG2, MYO5A, GRIN2B, PLPPR4, TMOD2, ZNF483, PRKCB, SPTBN1, SLC1A2, LRP1B, ADGRB3, HTR4, MAP2,
MYCBP2, CDKL5, NEGR1, SYT16, EPHA6, KCNQ5, GABRG1, CSRNP3, SLC7A14, ERICH3, MRTFB, ARAP2, STXBP5L, HERC1, SLC9A7, SMARCA2, SYNPR, CALM1, PLCB1, CLIP4, KCNMA1, CAMK4, HIVEP2, PREPL, UNC80,
ANK2, DRD1, ZNF831, JAKMIP1, RGS7BP, ARHGEF12, ITPR1, ARPP19, CHL1, DOCK4, RPL39P29, UBR3, STXBP5, FAT3, ZDHHC23, SORL1, C4orf50, AJAP1, CADM2, AK5, BLTP1, MBNL2, LMO3, CNKSR2, LRRK2,
PDE7B, ARFGEF3, GDA, NTRK3, NBEA, EML2, ANO3, NRXN1, SPARCL1, PRKACB, AKT3, FUT9, SCN8A, NR3C2, GABRB2, FRY, CNTN1, DST, BTBD8, ZNF727, SORBS1, RGS7, ARHGEF9, VPS13D, ANKRD36BP2,
GPC5, DGKH, LMBRD2, SLC24A2, CSMD3, MAPK1, GPRASP1, RAPGEF5, EXOC6B, GXYLT1P3, SAMD12, DOK6, PDP1, PCDH9, PJA2, ERBB4, KCNH1, LPGAT1, KRT222, ANKS1B, DOCK9, GPR179, DOCK3, VPS13C, GLS,
PDE4DIP, PPFIA2, PCLO, GRIA3, SLC2A13, RAB3C, RIMBP3, GUCY1B1, KCNA2, GPR158, GABRB1, CACNA2D1, ANK3, HOMER1, ATXN1, DMXL2, ADAM22, GABRA5, DNM3, WDFY3, PDZD2, CLASP2, FAM169A, ATP9A, CREG2,
NECAB1, LSAMP, KIF5C, SHC3, IPCEF1, PPP4R4, TNIK, DNAJB14, LDLRAD4, ARHGAP26, HLF, GRIK2, MYO9A, RAPGEF4, PTPN11, PURA, PEX5L, RANBP3L, TNR, PRKAR1A, SCN1A, TTLL7, KCNB1, ATP13A4, GRIN2A,
SV2B, HTR2C, CYLD, PTPRT, KCTD16, ROCK2, ZDBF2, EPS15, PPP1R9A, LRRTM2, SECISBP2L, KCNQ3, DCLK1, WDR17, LYST, HCN1, NETO1, SPOCK3, KCTD4, NDST3, NEBL, RGPD6, MAN1A2, ARHGAP21, CACNA2D3,
PIK3R1, ETNPPL, ATRNL1, PCP4L1, GPR88, NRSN1, GPR101, ACSL6, TMEM132B, LNX1, RELCH, C11orf87, MEF2C, KL, DNAJC6, RALGAPA1, TRIM2, DPY19L2P1, PTPN5, GPR149, UNC13A, SERINC1, UNC13C, NAPB, PPM1A,
RP11-556G22.1, ARHGAP32, MACF1, GABRA1, GABRG2, GPR52, TMTC1, KCNS2, CHIC1, PCDHGC5, HPCAL4, NR1D2, BMPR2, OPA1, KIF1B, KIF3A, FAM135B, LMO7, MCF2L2, SPTAN1, RAPGEF2, SYT1, DLGAP1, CAMSAP2, RORA,
ZNF25, KIAA0319, FBXW7, RABGAP1L, PAK3, VSTM2A, AQP4, TRHDE, TTN, ADGRL3, BRAF, CDK17, SLK, ELMOD1, CTNNA2, KCNH5, CPEB3, NCKAP1, NAP1L2, RP11-667F9.1, ZNF365, AMY2B, SORCS3, OXR1, PLCL1
